Set: CHEMBL:CHEMBL535331
Species: Homo sapiens
Database: Harmonizome dataset DGIdb Drug Targets 2026
Link: https://dgidb.org/results?searchType=drug&searchTerms=CHEMBL:CHEMBL535331
Set type: drug
Association: protein-drug associations by data aggregation and curation
Measurement: association by data aggregation

Genes (9):
MAP3K20, MAP4K2, MAP4K5, IRAK4, MAP4K4, CLK4, SYK, AURKB, FLT3
